Organism: Homo sapiens
Source: Harmonizome dataset Heiser et al., PNAS, 2011 Cell Line Gene Expression Profiles (part 2 of 2)
Set type: cell line
Association: gene-cell line associations by differential expression of gene across cell lines
Measurement: gene expression by microarray

Low expression, continued:
ESPNP, PER2, ALDH8A1, CPEB4, DCD, TNNC1, TRPC2, TMC6, PVRIG, LRRC1, CD209, CASQ2, AACS, SPINK1, LCE3B, SST, SLAIN1, KRT13, MLXIP, BTLA, POMC, ABLIM2, SPANXN1, PPIL6, DEFB124,
PCDH1, FUT5, SMARCB1, DEFB103A, TUSC3, RBP5, TTC22, MAGEH1, GRB7, EDAR, VN2R1P, H19, HDHD3, SVOP, OR52N2, DECR2, NEDD9, PSD3, ARHGAP9, SPINT2, ANKRD20A2P, KRT37, SETD1B, FAM110C, ACTR1B,
FXYD3, VENTXP7, PTPRU, MACROH2A1, LPGAT1, RAET1G, TP53I11, LMX1A, NHSL1, ANGEL1, PRG2, OR8H1, SACK1H, SLC11A1, UNC5A, DAPL1, KALRN, IPPK, SUCLG1, TPTE, RAB41, MYL3, GUK1, PSD4, TTYH1,
XPNPEP3, MGST1, KRT42P, TOR2A, NHERF2, ANK3, CIAO1, DGCR2, OGFOD2, LAD1, GPR27, DEF6, ABRA, REPS2, MAFA, RPS6KA2, TRAV20, GSN, GLTP, CCL17, COX17, ZP3, CNNM3, KRT85, OR10G6,
RBM11, ACOT6, CCND3, SMPDL3B, ROR2, ARL4A, PCLO, GOLGB1, SSTR3, SAMD3, TC2N, ANKRD16, DEFA7P, CHRNA7, LYZL1, IFIH1, LCE1A, PLEKHG1, FOXK2, ULK1, KCMF1, CEACAM3, RXRA, HAO2, MTX2,
CCNC, UBR2, IQCJ, ABCC6, TMEM176A, LRATD2, OR1D4, SHROOM4, MRTFB, VWA1, KRT6A, SLC44A1, NAP1L5, RGS14, MAPK14, TNN, SERTAD4, TRGV9, RHOBTB1, ADGRG3, DLG2, TMEM26, ADIPOR1, CA5A, MRGPRX4,
EFS, PI4K2B, TSLIG3C, REV1, CST1, MARS2, ATP1A2, IGSF5, HEXD, SYNGR4, MFAP3L, HRH2, IGLV5-37, RAD50, CYP4V2, MXD1, IL15RA, CCDC112, B4GALT7, OR2A14, PTAFR, PIGR, MLC1, RGS9, TMT1A,
THEM5, VSIG8, DGCR6L, S100A14, RNF180, TLE6, SPTB, MYCBPAP, CCL4, THRB, MAGEB2, GRAP, GMPR, DENND11, RNASET2, GIMAP6, ACSM2A, FAM43A, VCX3B, IL9R, BEX3, B3GALNT1, GTF2IRD1, PMS2P2, AQP12A,
GJA5, CMTM4, MSRB2, YPEL2, CNNM4, LYPLAL1, S100A13, IFNGR1, CDC42EP4, TNNT2, KRTAP1-3, POM121L2, KIR3DX1, OR52E2, KRT84, RAB17, STYK1, KRTAP5-10, MMEL1, PROM2, OR2D2, ITGB4, XKR4, EHF, KCNA6,
KCTD5, DDO, CCND1, MACROD2, CTXN3, TLE5, PDE5A, HOOK1, CRYBG2, KLF9, ACVRL1, ADIG, KRTAP13-4, RASD1, EPHB3, MAPKAPK2, SSX3, PLEK2, ASS1, ARHGAP22, RXYLT1, FIS1, KIF27, ARFIP2, ANKRA2,
XAGE2, RAB5C, KCTD2, PCSK1, ELF3, VPS37B, SORL1, IGLC2, SETD7, KRTAP20-2, ANKRD13A, APOA4, HBA1, NEUROD1, SSX2, FAT3, PKIA, PATJ, ICAM2, RNF213, DEFB110, SV2C, TATDN3, KLHL26, MBNL3,
OR4P4, LLGL2, GABRQ, ANKRD18A, CNTN3, TPCN1, TRIM66, MSX2P1, ZNF710, EP300, FOXD4, MRPL10, PCTP, GZMH, PRAMEF19, PRKD2, MAP7, SEPSECS, CGB7, MGAT4A, ACVR2B, ACSM2B, ST14, FBXL14, CDC50B,
RGS3, FMO6P, SMR3A, GRAP2, AFAP1, CHST8, ATP10B, ENTPD8, MPZL3, PCDH11Y, MT1F, SAMD10, NKD1, CCDC39, ABTB3, MUC2, OTUD1, XKRYP7, HSPA12A, SPATA21, ASCC2, SPTBN2, IGFBP2, LHX6, CFLAR,
SPINT1, RLN3, HCST, ARID3C, VPREB3, DPRX, SEL1L2, CYP17A1, ALG10, DAPK2, TBP, CYP2A7, GUCA2B, UCN3, OR2T27, LY6E, PARP11, GRIN1, MAP3K4, PRM2, VCX3A, PLLP, SBK1, KCNK5, HBG1,
DKK4, ZFYVE28, ARC, AKAP6, STX3, ZKSCAN1, IGSF9, DNAH6, ZNF764, HTR1E, HES3, OR10W1, GAB2, OR10H5, CLPS, DUSP4, DDX5, NKX2-4, TNS1, GALNT6, TMEM186, NECAP1, REG3A, TGIF1, LCE5A,
DPP6, WDR86, IGLV5-52, RPTN, AKTIP, NYX, SPOCK2, CLGN, NRBP1, ME3, WDFY3, BMP8B, GCC2, HSD3B2, TNFRSF11A, CCDC40, MS4A6E, ZCWPW1, PPFIA2, SPINK4, GPC4, CHRNA6, NEXMIF, CYCSP52, IL3RA,
ITGA9, GAB4, TRIM4, CD9, CCDC33, MIF, CD40, GSTA1, TMEM54, EBF4, RBPMS, METRNL, SERPINB1, GLI2, OR5H1, ANKRD39, ZFAND3, LY86, ASTL, TRGV5, FRY, RNF103, BMP8A, PCGF5, ZNF597,
ORM1, ACYP2, CNR1, CAB39, KRTAP10-11, IGLV4-69, COX7B2, ATP13A2, LUC7L2, CADM2, ZNF22, BCR, MMUT, FCN1, P2RY2, NHLH2, FCMR, DRGX, CD24, ETV3, GATAD1, LRRC61, FAM8A1, DRC10, IGLV2-11,
GPATCH2, TAOK3, B3GNT7, FASLG, JUP, NEBL, IGKC, HELZ, ADAD1, OLFM3, CLDN17, CRABP2, CYB561D1, CYP2F1, PREB, LRRC4B, COX8C, HRNR, SPOCD1, ITGAL, PARL, ZNF500, MARK2, ETV7, PFN4,
ZNF664, CHRNB3, CALML6, MYH14, LPA, ACP5, FSTL4, PCDHB16, CD2, SFN, LAX1, SPANXN2, NEUROG2, KRT17, TAS2R16, LRFN2, MAPRE3, IGLV3-21, ETV2, FAM53B, LFNG, TRAF7, KCNN4, KIF25, RBMY2BP,
SH3YL1, RAB11FIP4, IRX4, FABP6, S100A1, OVOL2, ALKBH4, SMG7, ZNRF2, CCDC73, PAPLN, PRKAA2, HOXC13, RETREG1, DIRAS2, THAP9, HAPLN4, KRT19, BRAP, GPR157, ASPSCR1, ANKS1A, FAM120AOS, SOCS7, EPHA1,
SRMS, PCYOX1L, PARP10, REN, IRS4, MICAL2, SFT2D3, LAT2, LRP5, SLC46A1, IKZF4, MRPS35, COX5B, GGA1, ACAA1, PNPLA1, PAIP2B, CCDC88C, PLAAT4, NOXA1, IL6R, NUDT4, GPD1, FAM50B, FBLN2,
OR2G6, OR3A1, RTL1, CASQ1, CCR8, DNAJB2, DLG3, MAGEA1, ATAD2B, ULBP1, ACTL6B, MYO7B, EPB41, LIMK1, FAM120A, BLTP1, MYO18A, PDGFRL, ZC3H8, ZNF263, SLC49A3, MKRN1, ZNF398, LIPN, SCGB1A1,
HOXB1, MYO1G, LGALS7, PRR9, SYPL1, FHAD1, TMEM87B, UBR4, LSR, DCLK1, CROT, MYO5C, ZNF618, RANBP2, FOXI1, PLEKHG4, NCOR2, PLEKHM1, ANKRD6, FAM234B, CLDN12, NT5DC4, GPR34, KRTAP5-5, IGKV2-24,
MAPK13, OR2B2, TSPAN15, LEFTY1, ACY1, MLKL, NTNG1, ZSCAN12, ST3GAL1, KRTAP5-3, CHD4, MAML1, LNX1, RAB11FIP5, OR4K5, SFTPA2, TMEM129, A2ML1, KIF21B, AP1G2, ATP13A5, KIF9, RAB26, SH3RF1, MAL2,
TDRD6, MIF4GD, QRICH2, FGL2, ARHGAP4, ACP6, UPK1A, ADAM29, OR11H4, ALPG, POLM, TSEN54, MARCHF1, OR6A2, INS, CDH1, C9, TMPRSS11E, PKD1L1, SLC6A11, RAB11FIP1, NEO1, SFTPA1, BEX4, HEXIM2,
XK, CFAP74, GNRH2, SLC25A31, FAAH, CD72, PRM3, MKNK2, ADSS1, NUP210L, PLPP6, BNIPL, PLG, IQCK, DRD3, YPEL3, ARG1, NUDT19, NUP62CL, CXXC4, MAPKAPK5, EFCAB3, PPP1R1A, FER1L5, TMEM125,
RAB19, KRT14, XKR9, CEACAM19, GKAP1, POLR2J, ALG10B, KRTAP4-4, ELF2, MKLN1, SIGLEC10, PCDH12, GAS2L2, HSPG2, COL19A1, UGT2B11, CLEC16A, TMEM168, MUC5B, PRSS8, CAT, RHOV, TPD52L1, PROC, SNN,
KRTAP4-2, F12, BBS5, OR5K3, MYCN, ZBTB7A, TPTE2, MYO16, AQP7P2, TG, ZNF135, PIK3R1, PRSS2, IGHG1, SH3TC1, SOHLH1, KRTAP5-1, ZC3H12A, TMPRSS12, FRS2, PAX2, BMF, LST1, KIF6, POU2F1,
PDGFB, CPVL, ITGAX, TMC4, TMEM128, LRRK2, PPL, SYT6, DNAJB14, GABRB3, PLAC9, SLC22A15, ADAMTS7, BAIAP2L1, OR8B3, CD300LB, TMPRSS13, CHRM1, IGFBPL1, ACE, MAGEC2, RAMP2, SPRN, TMEM82, MUC20,
PGM5, LCN8, FANCF, MLLT3, ZSWIM5, KRTAP9-2, APOE, DHRS1, IGSF11, LCN10, AMDHD1, SAMD12, NANOS1, TSG101, HIPK2, SLC6A17, ANAPC10, EPHB2, SLAMF8, ASCC3, SH2D1B, RREB1, CFAP92, SPACA5B, INSC,
PIGM, EPS8, ADAM23, RNF24, OBP2B, OR7E125P, LILRA1, HAVCR2, TMEM185B, PLA2G12A, OR10R3P, AP1M2, KLRB1, COL28A1, MUCL3, ZNF782, MAGEA10, GKN2, MESP2, LAIR1, TNFAIP2, SLC16A14, ATE1, GDPD1, CD46,
PNPO, ADCK2, NDUFS7, ZNF746, ARL13A, MED16, AGBL4, SYT17, PLXNA2, KRT16, PPP1R12B, CDKL4, MGST3, SEMA7A, BSPRY, F7, CALHM5, TRAF6, SGK2, SEMA3F, LMO1, CDH26, SEPTIN14, MAML3, GPM6A,
CYB561, SEMA4D, ZRANB1, YEATS4, DUSP28, CYGB, OR8G2P, OSBPL7, NACAD, DRD1, VSTM2L, MYL7, MUC3A, RETREG3, TMEM132B, ASGR1, IGHE, TMEM86A, GRAMD2A, ART1, SLC25A34, KRT33B, KCNE4, PPP2R5A, F3,
TREML1, OR10H4, BCDIN3D, OR2T10, PCDHB5, GPR142, FOLH1, CUEDC1, NR2E1, CHCHD6, USP34, SULT2B1, WDR64, SPINK2, GCAT, CELSR2, OR5H15, MYO3B, ANKRD30B, RAB1A, OR2A7, ITPK1, ARRDC1, TRDN, KRTAP10-8,
USP18, SP6, OR5L1, LGALS14, LCE2C, WSCD2, SULT1A1, ITGAD, DCXR, LITAF, GRHL2, MEG3, RLN1, CD7, GRIP2, MTCH1, RHBDL2, SLN, ERMAP, F11R, UGT2B10, RAET1E, SLC25A18, KHK, INHBB,
SESN1, PYROXD1, SPP2, GSTA2, SIGLEC1, CASP2, RGR, TEC, PTPRF, CCL22, KLF5, SENP8, ANKRD22, SHANK2, MYRIP, KCNC3, HNRNPC, FUCA1, CTHRC1, LBP, CASP6, RALB, PRAM1, KRTAP19-4, SLC2A1,
SUSD2, TFAP2B, CA14, SBDS, S100A8, DYNLT1, PDAP1, UCN, PTPN3, PSME4, NENF, VN1R2, MYBPH, UPK3B, TRBV5-1, ETFB, RIMBP2, NDFIP2, SPTLC3, PEX7, HAAO, SSH1, ZNF524, EPB41L4B, THPO,
SESN3, ICOSLG, SCGB1D1, BICDL1, ENG, ATP1A4, CLCN1, COQ7, GABRR2, VIPR1, DMP1, CSDE1, CAMKK2, STAP1, TRIAP1, SH2D3C, RGS16, KIF12, TMEM140, CYP4F3, SYT7, FCRL5, IMPDH1, IL23R, PHC3,
PRB1, JAZF1, TTLL13, DUX4, PDK4, ZNF487, ABCG5, TBC1D10C, KIR2DL4, ARFGEF3, KRTAP5-2, CD74, WFDC10A, INMT, VEZF1, HEPHL1, DOK7, HINT3, HIGD1B, CHMP2B, SPRYD3, GCC1, E4F1, PHPT1, OR4C46,
DENND3, SUSD4, FGF18, VPS37C, SEMA4A, ALDH1L1, MEGF9, GPBAR1, FOXL1, RNF152, ALS2CL, CHST5, SLC32A1, SCNN1A, A3GALT2, DUS4L, GADD45G, FLYWCH2, LYPD5, LY6G5C, ODAD1, IRX2, ZFAND2A, PKIB, FUT2,
CD300LF, CACNA2D2, ITIH5, PCYT2, SLC16A3, SIGLEC5, LNPEP, TUBAL3, FOLR3, PDCL2, AHNAK, FCGBP, ATG2B, RETSAT, PDZD2, RSAD2, AASS, RHOT1, OR3A2, SMUG1, FTHL17, VIL1, C1QTNF6, GPR173, SLC45A1,
CCDC8, PRAMEF11, TTC9, TMEM63C, ZNF334, KRT83, TJP3, PLXND1, OR10G9, TIPE2, GPX3, SNRK, BCL7A, COX7A2L, MSX2, IL1RN, H2AC13, PCDHA7, SYNPR, TNFRSF13B, SPATA16, KRAS, RGPD5, AKAP7, RORC,
CCDC3, SERPING1, ADARB2, RUFY4, CALML3, CFAP70, ABCA13, CYBB, LCP1, PRSS27, CTBS, OAS3, GPRC5C, RCHY1, OR5H2, BCAM, TMPRSS6, ZNF521, MYOM3, TYW1, KRTAP10-3, RFPL3, PKD2L1, TRIM34, SERHL,
ADORA1, KIR2DL1, ADGRE2, LRPPRC, STXBP2, NCF1, TULP4, TYRL, UNC13D, BCL2L11, SLC27A3, CNOT6L, PITPNC1, HSPA6, RNF43, IGLV7-46, FRMPD1, MMP19, EPHA10, RASGRP2, RASSF7, FAM87B, IRX3, ALDH3A1, RFPL4A,
CHI3L1, LMBR1L, VIT, ZNF319, POU2F3, TAGAP, PLA2G2D, MAGIX, ZNF620, EPN3, NAT8, FLG, KRTAP11-1, STEAP3, ADGRF5, ZNF703, HAND2, STK32B, RHBDF1, MACROH2A2, TCEA3, CLCA4, CDKN2AIP, MYO15B, CPAMD8,
TIPE3, IGSF8, SYNE1, SDK2, PDE9A, OR8I2, SLC6A20, GPR37, OLIG2, FUT3, ANKRD20A4P, TBL1XR1, ZCWPW2, IL11, RENBP, LTF, MATN3, RAI2, TSPYL4, RMND5B, KRCC1, GPR22, NLRC3, OR6C65, OR2T35,
LILRA3, DMRTA2, NAPSA, PVALB, RASL11A, RNF187, STATH, NOBOX, HGF, MGAM, DENND2D, SGSM1, ARHGAP30, CRYGC, FRG1, OR7C2, OR6C6, DDTL, CNGA4, LGI2, SLC34A2, BEX5, GLRB, SPNS2, HES5,
IL17RE, FOXA1, CHRFAM7A, FBXO9, SPSB3, THSD7A, PLD5, CDH15, SELENBP1, LRRC32, LSP1, RARA, DNAH17, REEP6, UBQLN1, KLHL31, SPAG1, GATA3, KREMEN1, PTPN13, EPS8L1, BTBD9, ATF7IP2, PRUNE1, OR10T2,
SEM1, MED23, LHFPL4, OR4B1, ZNG1B, ZDHHC19, PDE6G, HGD, PJVK, KCNG1, SLC23A1, SLC9A7, DNAH10, CDK3, TFR2, AMY2A, PNKD, COL14A1, TSPAN10, NPHS1, FBXO32, MLXIPL, ATP6V1C2, LONRF3, MCF2L,
APOBEC4, KLK5, STRA13, PRMT6, PRKCD, FRAT1, FRRS1, MTMR4, EFHD1, CYFIP2, GLS2, ISX, LIPK, SLC10A7, HLA-DPB1, TBC1D9, TMEM132C, NECTIN4, ITSN2, NRL, MUC19, STXBP5L, GORASP2, MMD, RRN3,
ST3GAL5, TLR5, HAGH, FBXO8, STRN3, SIGLEC9, ARHGAP5, RGPD8, KCND3, LY6G6D, VWF, ANKRD55, PDXDC1, IL1A, PNPLA7, SLC6A12, OFCC1, RGL3, TNS2, HS3ST3A1, PLCH2, MBD3L2, TMEM17, TUT7, NPHS2,
TRIM72, NANOGP1, HMGB4, DRC2, LRRC56, LHX1, ROPN1B, CD207, DNAH2, CCDC24, SLC1A6, DTX4, HOXA4, GPLD1, OPRM1, MSI2, ACVR1B, OR5H14, MIA2, MYH1, RASGEF1C, MRPL55, KCNH2, TLE3, COL20A1,
MTNR1A, CACNA1I, PGLYRP4, LTBP2, HS3ST3B1, LAMB3, MOBP, AFMID, DGKK, RFESD, KLHL13, TRIM25, CDSN, TMEM98, PRAP1, RAB3GAP2, ARSD, FBXW9, OXT, MOCS1, IGLV11-55, SSH2, USP15, LDLRAD2, AIPL1,
DMRTC1, KRT32, LRRC45, CDH16, CDC42EP5, EPB41L3, ZFAND5, TTLL10, SPTLC1, ESPNL, GAB3, ASXL2, MLN, PDCD10, CADPS2, SLC22A7, GFOD1, SLC17A4, CSF3, FBXO24, CGN, EIPR1, PRODH, GSTA5, SLC10A5,
OXCT2, GLIS1, ARFIP1, RASA4, SVEP1, PLK3, BAZ2A, PTPRT, CR1, NOTUM, SSX1, ANAPC11, SPTY2D1, SDK1, NEDD4L, NSL1, KRT15, RASSF5, TALDO1, TFEB, YBX2, CYP4Z1, SECTM1, ALPK3, CXCR4,
TM4SF20, EPHB6, SF3B1, BFSP2, HAMP, CAMP, THNSL2, MLLT6, WDR33, MALL, PLCXD3, COBL, SH3BP4, SERINC4, RAB40C, ATP1A1, STOX2, NAPSB, PLEKHG5, RC3H1, BUD31, IMMP2L, ATP8A2, RTP4, PLCH1,
CRB2, BIK, TMC8, LEF1, LMTK1, FOXP4, FDXR, PPP1R14D, FER1L6, PEX11A, PEX26, GJA8, TTC6, ENTPD2, SLC9A1, MST1, LIPT1, NDRG4, ADRA1B, TSPAN12, OR10A2, RSPO4, TMPRSS11B, OR7E5P, NWD1,
LYNX1, CTAG1B, ATXN3L, SLC25A39, GZMM, TJP2, SATL1, CASKIN2, KLHL12, CAVIN2, KRT2, SLC39A4, IGFL1, MOV10L1, IGSF9B, OR2Y1, UGT3A2, PCSK6, GHRL, ZNG1A, CLDN11, ABLIM3, SNX11, NKX1-1, MMRN2,
NCKAP1, FBXW7, GRM8, CRISPLD1, CNBP, LMBRD2, IRX6, LAPTM5, TTC17, ATP1B1, AGMAT, KRTAP9-9, GJB7, BCL7B, EIF2AK3, OPN4, TTLL9, ITGB6, KIF26A, NMU, CCL3, PF4, FMO3, PLEKHN1, THAP6,
SMYD5, GPR37L1, PLXNB2, SYTL5, CASZ1, KIAA0232, TMIE, RAB9B, KRT4, PRAMEF12, STK39, PEX11B, SERPINB13, TAPT1, GRM5, MAP7D2, SELPLG, PAPOLG, HIBADH, RNASE10, ANXA9, BEST2, PCDHB6, BTBD8, PCBD2,
FBXO36, RSPH10B, NEFH, OC90, SMIM43, BRD1, IL27, HAGHL, PRAMEF8, BTNL8, ALOX15, CYP2J2, SLC1A7, PHYHIP, GNB2, MAN1C1, FAM110B, HTRA1, VILL, P2RY6, CLC, WNK2, DDX51, GNA14, COMTD1,
ATG9B, ADCY2, GPNMB, GJE1, MRPL28, CEACAM1, KPRP, TLK1, SPEF2, SLC35F3, CPA1, RAP1GAP, EDNRA, IGLL1, TTN, OR51B5, RBP1, SPRY3, SCGB1C1, APOL1, CLTB, SPRR1B, KRT86, FADD, EML5,
RPRML, PANX3, TNFRSF11B, NRG3, ZNG1E, P2RY14, FAM47A, TWF1, RPS6KB1, LCK, PPCS, SH3TC2, DNAJA4, B4GALNT3, KRT76, PAQR8, PHF11, ODAM, ST6GALNAC2, OR10AG1, RRAGD, AUH, CIBAR2, COL7A1, TMEM18,
RTN4IP1, BGN, DNAJC5G, ZNF775, ZNF648, PRB3, XAGE5, MAGI1, ABCA12, ECM1, CCDC69, PDZK1IP1, B3GALT5, VPS25, OR2T3, CECR2, SYT8, GAGE13, HDGFL1, EPHA7, NT5C1A, PDZK1, S100A5, TAOK1, ITLN2,
GALE, CPEB1, SLC44A4, TNFRSF10C, GDF2, VANGL2, MDM2, TGFA, HSP90AB2P, FAM90A1, ATG16L1, PAK6, ARHGEF4, LRRN2, SLC5A9, ABCG2, ABHD12B, ETAA1, PDZD7, GAS7, PRKN, LRRC31, PRDM12, ESR1, ATP8A1,
NDUFA10, BMP2, ARHGAP20, ABHD1, SGPP2, KRTAP4-9, ITIH3, ITGB8, ACOT4, PTCHD3, USP41P, LCMT1, GPR42, NR1H3, SVOPL, PTGES, VWA2, FAM9B, SERPINA4, NRCAM, REV3L, SLC16A5, DNALI1, EREG, PNMA2,
SIRT7, RELN, EMX1, CRTC2, GPRIN3, LCN2, HLA-DRB1, SIRPB2, PHETA2, KRTAP4-7, SLA, RAPGEF4, ASB15, TFCP2L1, ACOT12, SELENOP, TMOD1, MUC6, PLEKHB1, ADAMTS17, FOXD4L1, SPAG11B, SYNGR2, ABAT, MS4A4A,
TP73, HSD17B6, TXNRD2, GPR52, PNLIPRP3, ZNF718, LEMD1, CA2, MUC16, PCMT1, OTOR, NAALADL2, RNASEL, TINAGL1, ELAPOR2, COL9A2, HLF, GBX1, HOXA9, PALMD, KRT9, CYP4B1, B3GNT3, SLC22A3, ATP2A3,
DMKN, GRHL3, TNFSF12, AMY2B, LRAT, HDDC3, INPP4A, GDF6, FBXL18, FOXO1, GPX2, OR5H6, ADAM28, IMP3, SNCG, MS4A3, NAP1L6P, TAFA3, HLA-DRB5, RORA, PSPN, OAS1, CCNT1, PLA2G4F, ZC3H12D,
BTG2, STIM2, CYP3A4, TUBA4B, RIBC1, PSD2, SLC44A5, WNT4, DENND2C, IFT70B, NPNT, OTUD3, GJB2, MX1, ROPN1, CCDC68, AMPD3, NANOGP8, PTK6, LMBRD1, CALML5, PGC, AUP1, ZNF142, PPP1R14C,
SEMA5A, MAGEA6, SDC1, SELL, MAP3K13, PTGER3, ELN, LIPG, GPM6B, RASL11B, EYA2, PIP5K1C, TNFRSF25, LEFTY2, LEMD2, ADAMTSL3, ADAMTSL4, CSAG2, SERPINA3, COL13A1, EBF3, CYP27A1, APCS, SCNN1B, RXRG,
COL15A1, KLF8, TMIGD2, ALDH1A3, ALOXE3, USP46, ABCG1, RAB11FIP3, PLCD3, RET, ALDH3B2, TRIM61, STEAP4, AGR2, TENT5C, SLC7A2, BCAT1, ABCA2, CRIP3, KLK10, ZSCAN23, FRMPD4, PCDHB4, PADI2, LRRC37A3,
SLIT2, GGT6, RAPGEF3, TOB1, CREB3L4, CRYAB, ATP6V1B1, SNRPN, KIAA1614, AQP3, GCNT4, H1-1, ZDBF2, TSSC4, CFAP53, STS, NCR2, IL18, LAMP3, PLEKHH2, SLC16A7, SRPX2, CNKSR2, CTNND2, RNF150,
IRX1, DCBLD1, BANK1, HNMT, SLC24A3, PCSK5, RHOF, GABRE, HACD4, ALOX12P2, FABP5, CD8B, EGF, MAPK10, PRIMA1, GAL3ST2, PIP5K1B, CALB1, ABCC11, IL20RA, LOXL4, VSIG2, GABRP, KRT6C, ZNF3,
CBR4, DCDC2, TOX3, AMY1A, CADM1, ALDOC, CP, REEP5, DEGS2, ERP27, SLC7A8, TDRD5, CAPN8, VTCN1, STARD3, TNS4, L1CAM, DPPA2, FCSK, SYK, TMPRSS3, BACH2, POLR3B, ELAPOR1, CPLX4,
CARD6, KRT81, ABCA4, OR7D4, TMEM45B, FGFBP1, WIF1, ILDR1, CLDN3, SLC16A4, TMC5, SPDEF, MUCL1, GAL, ELF5, RNF44, GALNT13, HCP5, VGLL1, CACNA1D, TIMP3, SLC40A1, NLRP2, STEAP1, MEF2C

Gene set: BT549
